# positive regulation of smooth muscle contraction

Organism: Xenopus tropicalis
Source: Gene Ontology annotations
Aspect: biological process
Evidence codes: IBA biological aspect of ancestor; IEA electronic annotation

Any process that activates or increases the frequency, rate or extent of smooth muscle contraction.

Genes annotated directly (1):
- chrm3 (cholinergic receptor, muscarinic 3): acts upstream of or within, IEA

Genes annotated directly: involved in, IBA (4):
- edn1 (endothelin 1)
- nmu (neuromedin U)
- edn3 (endothelin-3)
- edn2 (endothelin 2)

Identifier: GO:0045987
Synonyms: up regulation of smooth muscle contraction; up-regulation of smooth muscle contraction; upregulation of smooth muscle contraction
Parent terms: is a regulation of smooth muscle contraction; is a positive regulation of muscle contraction
Regulates: positively regulates smooth muscle contraction
